Curated Gene Ontology annotations of one organism
Evidence codes: EXP inferred from experiment

extracellular region (cellular component, GO:0005576)
- C0HJC5 (Serum albumin): located in, EXP PMID:21858423

Organism: Duttaphrynus melanostictus
